Organism: Homo sapiens
Source: miEAA, NPInter mature

microRNAs (25):
- hsa-miR-10b-3p
- hsa-miR-1296-5p
- hsa-miR-135b-3p
- hsa-miR-26b-3p
- hsa-miR-302a-3p
- hsa-miR-302b-3p
- hsa-miR-3153
- hsa-miR-3164
- hsa-miR-320a-3p
- hsa-miR-320b
- hsa-miR-320c
- hsa-miR-320d
- hsa-miR-373-3p
- hsa-miR-494-3p
- hsa-miR-501-3p
- hsa-miR-520b-3p
- hsa-miR-520c-3p
- hsa-miR-520d-3p
- hsa-miR-520e-3p
- hsa-miR-520f-3p
- hsa-miR-526b-3p
- hsa-miR-548k
- hsa-miR-562
- hsa-miR-618
- hsa-miR-769-3p

microRNA set: UTP23
